Gene list: PMC10183247-10020 2023 652 MOESM8 ESM.xlsx-Growth-promoting-genes-Up-regulation Genes
Species: Homo sapiens
Database: Enrichr library Rummagene signatures
Study: PMC10183247
Set type: gene sets mined from supplementary tables of open-access papers
Resource: https://rummagene.com/

Labelled up (1000):
SIGLEC14 MS4A4E FGL2 KLRC4 GALNT15 ZNF275 CPVL MFAP4 SCD KLF12 BTG2 KHDRBS1 NID1 CD300A UFL1 SPINK8 TXNIP MTHFD2 GLTP MNDA SLC1A5 GLUD1 NRROS APMAP RRAGA
SPARCL1 NCOA4 RPN1 GM2A KCNN3 SMARCA1 SERPINE1 MMP15 TNPO1 COPG2 ZNF24 PDLIM5 DPYSL3 NCOA5 TGFBR1 WLS FERMT1 ANKFN1 EGR2 STON1-GTF2A1L SNX18 AMOTL1 DNAJC3 LIFR SBDS
S1PR2 LRP5 CMTM6 REEP3 EIF4EBP2 MARCKS CSDC2 GSX1 DNER FAM110B F2RL1 PRSS35 TIPE2 NEDD1 ALYREF TOB2 TM9SF2 SOX8 RAB39A PARP4 RAC1 TUBA1A RCBTB2 MASP1 HCK
EGR1 EGFR TRAM1 GPM6B PLVAP IL17RD YTHDF1 B4GALT1 ZNF91 OSGIN2 CANX SLC71A2 EVI2B ACBD3 SPI1 HIP1 CNBP PATL1 MTPN SURF4 ALOX5AP FANCE EDNRA BIRC5 RPL36A
CCND1 ARHGAP12 KIRREL1 SPON1 F5 PYCR1 KAT2B IL6ST FPR1 CHST3 STC2 ZNF486 PTTG1IP ITPRIPL2 ZC3H12C SLC6A9 ABL1 HES6 CDK1 FRMPD3 RSU1 FOXJ1 DTL RAB10 MMP14
ZDHHC15 GRHL3 RBBP9 CD74 GRID2 DAD1 IFIT3 ZNF506 RAB31 PTPN11 TSPAN11 CDC20 PABPC1 CXCR4 LUZP2 HLA-DRB3 MT1X RGS10 NUCKS1 SDC3 ERH PYGB TCEAL9 HLA-DQA1 ZFP36L2
RFX7 WAS SH3PXD2B CD4 PXDC1 NLGN3 ACTB GTF3C6 ZBTB6 PDIA4 CXXC4 GOLPH3 ITM2A TMED10 APLNR AURKB CD24 TMEM123 IPMK MYCN S100A6 LAMP2 CCL3L1 HAS2 ASIC4
SMC2 ANP32B SPC25 CHST14 CFAP418 FCGR3B TRMT5 RAP2A RIN2 SCG3 TNKS2 NFIA TMEM47 EID1 EEF2 PSAP SERINC1 RPE65 DDX21 LCP1 HIPK2 RHOU RCC2 IGFBPL1 CX3CR1
CCL4L1 ID4 FOXM1 PYGO1 PMVK TCF12 FZD7 APOBEC3H SMAD9 CYBB TAF7 ARHGDIB CXCL16 TNFRSF12A NIFK MYH7 SINHCAF ADGRG1 SAMSN1 ARL8A NKD1 SIGLEC11 NMB CCND2 TEKTIP1
POLDIP3 ASF1B PSAT1 FGFBP3 EZH2 KIF4A MSI1 RPN2 ZFP3 GPR137B SPSB4 ZEB1 RAP2B SF3B4 BCAN NUSAP1 SOX2 POFUT1 ANTXR1 SPARC CCL3 IRX2 STAG2 PHKG1 LPL
SERINC5 PLEKHA4 PEX12 JAK1 YBX1 MED13 PTN ETV1 ZHX2 AIF1 DDR1 ARHGAP36 PAG1 LIX1 PGRMC1 SRPX2 LHFPL3 CALCRL NES CD86 KIF18B PLXDC2 PCDH17 SOX9 RIPK2
ENOPH1 PLPP4 GOLIM4 MANEA CCR1 CNTN1 SFT2D2 BMF VANGL2 IRF8 C3AR1 SCARB2 PLEKHF2 MAVS CD44 OPHN1 TMEM100 PLTP GTF3C4 HSPA13 GAS1 TSKU FLVCR2 SAPCD2 ZBTB10
NXT2 APOE CASK SRBD1 PCDHB2 RNF20 GALNT13 TENT5A CRK CDCA7 ALCAM DNASE2 APOBEC3D OLFM2 NTN1 RNF5 CPE KLRC2 TJP2 WBP1L KIFC1 PYHIN1 LHFPL6 NFAM1 HLA-DOA
TP53INP1 FIBIN FBXO30 PNMA1 EDA2R ACLY TMED7 NRAS TNPO3 SOX21 SDE2 SEMA3D ACKR3 TNF APP ID3 APBB1IP CCNB2 FPR3 THSD7A AQP1 DRAXIN SIGLEC10 MOB3B CCL18
MPEG1 HLA-DQA2 JAM2 GPKOW RBL1 TNFRSF1B SAMD8 NCAN STK32A SUSD3 C1QB APOBEC3F CCDC50 MT2A SOX11 ZNF136 C1QL4 TOP1 MSTN TCF19 TYROBP PPP1CB ACBD5 VEPH1 CLCN3
PMP2 KLHL9 HPGDS VMA21 MMP16 IFNAR1 PLIN3 SYT6 KCTD3 PIGT PROX1 DCAF7 CMTM3 KCTD5 ZNF22 ATP9A KDELR2 SIX1 TCF7L1 HNRNPF ATP6V0E1 ALDH1B1 TMED2 CBX5 ZBTB5
NGFR SLC16A4 B4GALT5 RALA APOBR VAX2 BNIP3L SLC16A9 KIF4B FCER1G CDC50A TUBB RRM2 CBFB RASSF2 HSD17B10 PRKY SNRPB CPXM1 CDC42EP4 OTULINL TNR ANKRD22 ARHGEF26 MYCLP1
GLUD2 P2RY12 MDFI SPTSSA TAF9B SIGLEC16 SOCS6 ELOVL5 SGCB ANGPTL2 IRX3 RNF122 CORO1C UHRF1 GSPT2 YJU2 PRKX SLC16A2 GPC2 ADCYAP1R1 IL33 ZNF367 CRYAB STK17B FYB1
KCNQ1 GLTPD2 SLC24A3 CCDC71 KCTD20 SASH3 DCAF12 APH1A ANKIB1 ACTG1 HMOX1 YES1 SULT1C4 LRRN1 C1QL1 NCF2 QSER1 GALNT1 PSKH1 C1QC SRPX UGT8 MCM3 SMC1A LAPTM5
ZNF679 TWNK GCC1 KLF15 SP2 PCDHB16 SULT1C3 TOP2A HLA-DRB4 KCTD11 GAL3ST4 ITGB8 DOLK VAMP8 DSCAM NOTCH1 UBL3 SPSB1 ZC3HAV1 SFRP2 RAB7A POU3F4 RPS12 GPC4 TMEM167A
KIF11 PELI1 TMEM209 FAM181B CKS2 TGIF2 CSTF2T TSTD3P PIMREG CPNE3 FJX1 PAPSS1 HEY1 MMP2 EDNRB CDC73 NHSL1 CCDC47 SEMA5A GPC6 AGT SFRP4 GNL3L DISP1 A2M
FCGR3A PELI2 SMU1 BPNT2 UBE2J1 PRDX4 HK2 SLC35F2 CBL GFAP IGFBP7 HLA-DRB1 TP53 CH25H AQP4 PROCR CIB1 TWSG1 RAB29 ARF6 SLC4A4 MS4A7 OLFML3 KRCC1 FOXN2
PLEK CSF2RA PPIF DHFR ARHGAP42 NXT1 RGCC AMOTL2 CD99 UBE2C DCLRE1B FBP1 CDKN2B FAM168A PPP1R10 TIMP2 GOLM1 JUN HEY2 GNAI3 ARHGAP31 BTG1 TMED7-TICAM2 TMEM119 GLIPR2
SOX4 KCNJ10 FAM199X ZBTB12 LPAR5 ZBED3 LIX1L RHOB MFNG ZBTB33 S100A11 IL13RA1 SLC39A6 ARF4 DCX CCDC160 ZNF735 UBTD2 GNB4 ATF6 CENPB GINS1 VAT1L UBE2H LIMA1
GBX2 ZKSCAN8 GRIK4 AGPAT5 RRAGD LRRC58 DEGS1 MAGT1 TCEAL8 CD82 CCDC167 HNRNPA0 PRPS1 APOBEC3G CRISPLD1 SH3BGRL TLR7 CLIC4 CCL4 CCL3L3 GPR17 SLC15A2 ZNF99 USP38 RIMOC1
CD38 CDH20 ACY3 ASCL1 VSIG4 RCOR2 LAPTM4A SELENON PPT1 GPR183 KLHDC8A P4HA1 CSF1R PLPPR1 CDC42EP1 APOBEC3B ZNF711 LDLRAD3 MYCL RTL6 SPP1 CHST11 POLH TREM2 NAGLU
PKN1 ABCC4 AHCYL1 ECM2 SCARA3 F2R MMGT1 MTCL2 HIF1A EIF2AK2 HTRA1 TOX3 PDCL ZMYND15 GID8 SCCPDH INAFM2 MRPL14 KLHL13 ZCCHC24 CRKL MIDN FPR2 ARHGEF6 SYK
RHOG EIF3A SMO MTDH PARD3B ANXA5 TM9SF3 WNK3 ALDH9A1 VEZF1 SIGLEC5 CCDC80 RPRM LRIG1 CD84 CALR SLC39A7 CD14 PANX1 MARCKSL1 CENPQ ETS1 ITPR2 EFS EYA1
ILF2 TMCC3 TGFBR2 LRRC55 RNASE6 SYTL4 DLL1 NFIX SELPLG NFIB ZNF722 RHOA TLR2 MYT1 PRPF6 PTPRZ1 BBS10 OLIG2 FOLR2 RND2 PPIL1 RRP9 PABPC3 IMPDH2 SEC61A1
FCHSD2 ZNF354C NCF4 KCND2 SLC16A1 PIK3AP1 POU3F3 DHTKD1 DSEL CNPY3 ELK3 SLC25A1 DTX3L LFNG RAB20 NUDT10 EFCAB14 MSR1 GPSM3 POLA1 HNRNPH2 TRIM67 P2RY13 SLC35B2 WNT5A
TMSB15A TLR4 OLIG1 SOX3 NLGN1 FOLR3 ELF1 HCLS1 PEA15 HAPLN1 N4BP2 SMAD5 UBE2R2 NOG LSM2 ARHGAP18 HADHA MEX3A HNMT HES5 MLC1 HLA-DRA KCNJ5 HAVCR2 PHLPP1
RAMP1 RNF180 CAVIN2 TSPAN12 APEX1 PRRX1 HMX1 PATZ1 MIB1 NKAIN4 UCP2 SLC51B XRN2 VCAM1 CMKLR1 TPX2 SLC40A1 WASF2 S100A10 C3 CALU DAG1 SALL1 ZNF208 IFIT2
NCKAP1L NKX2-2 ARHGAP30 IFNGR1 GPR34 SHD RDX TMEM102 ABCA1 LMAN2 ARRDC4 CNGA3 CACNG4 CNN3 FBXW8 SALL2 CCDC134 DCLK2 IGFBP5 BEST3 CDKN2A ODC1 IGSF6 MYBL2 GJA1
ZNF260 HLA-DRB5 CTSS WASL SELL HPSE MKI67 PID1 LMNB1 PBK PALD1 PPP1R15B TIMP4 ATP1B2 CCDC71L MS4A4A RAB8B TMEM255A RFTN2 SOAT1 TUFM PTGS1 CCL4L2 TMEM97 EEPD1
ZNF729 RNF139 RTP4 SMC3 DCAKD PLAU DGCR2 PHLDA1 TMEM106B VCAN IRX1 CA12 PODXL2 CDH2 VAT1 TSPAN6 CDKN1B PCNA GADD45G MRC1 SRGN PRELID3B LRRC17 LRRC8A LAPTM4B
MCL1 TNFRSF21 RP2 OPN1SW APLN PCDHB9 ABI3 FCGBP SF3B5 CKAP4 LBR GIMAP8 TNFRSF19 LRRC25 GNS UST ITGAV RBM43 SMOC1 GPR37L1 EBI3 PAK2 MCM2 GRIK3 RPS4X
EZR HNRNPAB POU3F2 RASL12 PDGFRA TMX1 ZDHHC22 CD93 KCNJ16 CSF1 SEZ6L STON1 SYPL1 ANXA9 ASF1A TEAD1 PABPC5 PRR11 OGFRL1 BMP2 RB1 PIGM SLC7A1 BMP7 NAGA
MAFB SULF2 DHFR2 CSPG5 BBOX1 PBXIP1 C1QA EIF4EBP1 MAPRE1 OLR1 PRLHR SAMHD1 CADM4 RMI1 BCHE THBS2 MAML2 GNA13 ZNF107 SYT11 CHST9 IPO7 KIF7 CD300C JADE3
SYCE2 GPR75 FAM222A SCRG1 APOC1 CSPG4 CFAP97 STARD7 NUDT11 PFN1 TNC COL8A2 LY96 SOWAHC OSBPL11 CTSO ANO6 LGALS3BP ATF7IP FHDC1 HSPA5 PCDHB10 SEC23B GANAB KCTD12
PTAFR NXPH1 LY86 GRN DLL3 MAGEH1 BTBD17 ID1 HTATSF1 CYTL1 TMEM86A WSCD1 LRP10 ATP6V1G1 ABHD4 RAB14 ITGB2 SOX6 RPL36AL TAGAP ADAMTS15 CBX8 WDR5B APOL6 IL3RA
